Organism: Danio rerio
Source: Alliance of Genome Resources disease annotations
Evidence codes: IEA electronic annotation

Associated genes (1):
- lhcgr (luteinizing hormone/choriogonadotropin receptor): implicated via orthology, IEA based on LHCGR (Hsa)

Disease: familial male-limited precocious puberty
An endocrine system disease characterized by onset in early childhood of accelerated growth, early development of secondary sexual characteristics, and reduced adult height in males only that has material basis in heterozygous mutation in the LHCGR gene on chromosome 2p16.3.
Identifier: DOID:0111545
Synonyms: familial gonadotrophin-independent sexual precocity; familial gonadotropin-independent male-limited sexual precocity; familial gonadotropin-independent sexual precocity; familial precocious puberty; familial testotoxicosis; FMPP
Parent terms: is a autosomal dominant disease; is a Precocious Puberty
